Phenotype: absent temporal bone petrous part
Species: Mus musculus
Database: Mouse Genome Informatics, Mammalian Phenotype annotations of single-gene genotypes
Description: absence of the dense, pyramid-shaped portion of the temporal bone that is wedged in at the base of the skull between the sphenoid and occipital bones; directed medially, forward, and a little upward, it presents a base, an apex, three surfaces, and three angles, and houses in its interior, the components of the inner ear; the petrous portion is among the most basal elements of the skull and forms part of the endocranium
Identifier: MP:0030329
Synonyms: absent pars petrosa (os temporale); absent pars petrosa ossis temporalis; absent petrosal bone; absent petrous bone; absent petrous temporal bone
Parent terms: is a abnormal temporal bone petrous part morphology

Genes whose perturbation gives this phenotype (1):
- Hectd1 (HECT domain E3 ubiquitin protein ligase 1): Hectd1<opm>/Hectd1<opm> PMID:17442300; Hectd1<Gt(XC266)Byg>/Hectd1<Gt(XC266)Byg> PMID:17442300
